Kynurenine Metabolites in T-Cell Apoptosis
Homo sapiens, Enrichr library Elsevier Pathway Collection

Set type: genes taking part in a curated pathway
Resource: http://www.transgene.ru/disease-pathways/

Genes (12):
- IDO2 (indoleamine 2,3-dioxygenase 2)
- KYNU (kynureninase)
- EIF2AK4 (eukaryotic translation initiation factor 2 alpha kinase 4)
- IDO1 (indoleamine 2,3-dioxygenase 1)
- QPRT (quinolinate phosphoribosyltransferase)
- KMO (kynurenine 3-monooxygenase)
- AFMID (arylformamidase)
- AADAT (aminoadipate aminotransferase)
- HAAO (3-hydroxyanthranilate 3,4-dioxygenase)
- ACMSD (aminocarboxymuconate semialdehyde decarboxylase)
- TDO2 (tryptophan 2,3-dioxygenase)
- KYAT1 (kynurenine aminotransferase 1)
